serotonin receptor activity
Caenorhabditis elegans, Gene Ontology annotations

Combining with the biogenic amine serotonin and transmitting a signal across a membrane by activating some effector activity. Serotonin (5-hydroxytryptamine) is a neurotransmitter and hormone found in vertebrates and invertebrates.

Identifier: GO:0099589
Parent terms: is a transmembrane signaling receptor activity
Child terms with annotated genes: serotonin-gated chloride channel activity (1)
Aspect: molecular function
Evidence codes: IDA direct assay

Genes annotated directly (1):
- mod-1 (Serotonin-gated chloride channel mod-1): enables, IDA PMID:15878844
